# ZSCAN23 (zinc finger and SCAN domain containing 23)

Organism: Homo sapiens
Source: ChEA3 tissue library, adipose
Content: genes co-expressed with the factor in samples of this tissue

Co-expressed genes (300):
SEC31A, SLC35F5, GTF3C4, MAP1A, MTCL1, EVC, HYCC1, TMTC3, ZNF286A, IARS1, ATP8B2, MINAR1, PTPN13, BEND6, KBTBD6, DSEL, DZIP1, CAND1, TNPO1, PDGFRA, ASAP3, TWSG1, TBC1D19, ZNF229, BCAT1,
AHRR, TXLNA, PPAT, COPB1, PCDHGA11, USP22, RASSF8, KDM5B, FSBP, CCDC78, PCDHGB4, RP11-598P20.3, NUDT11, SOCS5, PSD3, EPRS1, C14orf132, CD109, DPY19L1, PLXNA1, HEATR1, TRAM2, TRIM32, FANCB, FAF2,
SIX4, FKTN, ASCC3, ELOVL4, LMAN1, COL6A3, GTF3C1, ZNF425, HDLBP, SAMD15, CAPRIN1, SEC23A, IFT80, GPSM1, IGF2BP3, TMEM263, HEATR6, POLH, FAM171B, ZNF8-ERVK3-1, IPO7, RBM12, PIGN, LPAR1, KLHL9,
ZNF497, SNX18, DNAJC13, FAS, PANX1, C6orf120, RAB23, PRKCA, CDK6, SH3PXD2B, S1PR2, SCRN1, HIF1A, MAN2A1, CBX6, KIAA1586, ZC3HAV1L, NEK10, KDM1A, COPG1, UTP25, ARSJ, FKBP14, TMEM184C, FERMT1,
EIF2AK4, BAG2, ZNF214, DDB1, BNC2, RIN1, SLC2A10, DPY19L3, GPX8, ZFP69B, UGGT1, FAP, NEK6, B3GNT9, LAMC1, COPB2, SLC6A15, LTBP1, ZNF324B, URB1, THG1L, CARNMT1, TP53RK, TMED7, MRPS30,
SQLE, ADAMTS6, AP4E1, ALDH18A1, ZMAT3, FZD1, YEATS2, DDX31, OSBPL3, IGF2BP2, AHNAK2, TARS1, PRMT6, UTP20, POLR3D, USP46, ULBP3, ZSCAN20, COL5A2, CLDN11, TENT5A, STT3B, SKIC3, FOCAD, TRIM37,
RALGPS2, RPS11P5, RLIM, TCP11L1, CLTC, MINPP1, COPA, UBFD1, FRMD6, ZNF280C, PFKM, TASOR2, SFXN1, JAM3, NCS1, FAM114A1, CAMK2D, NF2, ADAMTSL1, EMC1, SPATA18, SMIM13, ADAM9, ZNF749, KLHL11,
TSPAN5, TENM3, SMG8, MIB1, TMEM39A, HHIPL1, AEN, EVC2, PRKDC, FRMD5, NCR3LG1, SEC61A1, ZKSCAN5, ADAM10, MAPK6, PCDHGB5, SGMS2, EDEM3, SEPTIN9, ZNF526, ZNF132, PDCD11, IFNE, SLC7A11, ACTL10,
PCDHGA1, SPATA31H1, POPDC3, TPST1, NCAM2, USP32, ANKRD28, EDA2R, POLR3B, CDH11, XPOT, FBN1, ZZZ3, ENOX1, LRRC8E, SEC24D, MYO1E, INTS13, GSR, NSF, RARS1, PAMR1, ATRN, KIRREL1, FKBP10,
PTK7, PRRC1, DNAH14, HSPA13, ZNF516, DEPDC7, RIMOC1, DNAAF2, ZBED4, STXBP5, MFAP3, CALU, SHMT2, SLC35G6, TP53BP1, CLIC4, NANP, VEPH1, ABCE1, SCN8A, PLIN3, PAFAH1B2, SLC38A2, FBXW8, HEPH,
PIGK, TMEM232, FOXL1, MOCOS, UCK2, USP35, GLIS3, B3GALNT2, H2BC12L, MYOF, HS3ST3A1, NIPSNAP1, NSFP1, CCNG1, METAP1, POLR1A, H4C8, NBAS, POGLUT2, GCN1, P3H1, GMPS, DCAF13, THSD4, KLF12,
SLC1A1, SMARCA1, BARD1, MORF4L2, PHTF1, NIBAN2, SACS, ZNF215, TTI1, TRIM2, MSANTD4, CHEK1, ARMC9, TLCD5, PDE7B, ZNF772, NAB2, TAF2, P4HA1, C8orf88, CCDC138, TRIO, PTPRG, DHX8, SSR3
